Organism: Homo sapiens
Source: Probes & Drugs

Targets (7):
- PPP1CC (protein phosphatase 1 catalytic subunit gamma): cofactor
- IDH3G (isocitrate dehydrogenase (NAD(+)) 3 non-catalytic subunit gamma): cofactor
- ARG1 (arginase 1): cofactor
- SOD2 (superoxide dismutase 2): cofactor
- IDH3A (isocitrate dehydrogenase (NAD(+)) 3 catalytic subunit alpha): cofactor
- PCK1 (phosphoenolpyruvate carboxykinase 1): cofactor
- PCK2 (phosphoenolpyruvate carboxykinase 2, mitochondrial): cofactor

Compound: Manganese cation
